Organism: Homo sapiens
Source: Probes & Drugs

Targets (39):
- DDR1 (discoidin domain receptor tyrosine kinase 1): biochemical pActivity 8.3
- RIPK3 (receptor interacting serine/threonine kinase 3): biochemical pActivity 6.77
- EPHB2 (EPH receptor B2): biochemical pActivity 6.52
- RET (ret proto-oncogene): biochemical pActivity 6.76
- ABL2 (ABL proto-oncogene 2, non-receptor tyrosine kinase): biochemical pActivity 6.14
- EIF2AK1 (eukaryotic translation initiation factor 2 alpha kinase 1): biochemical pActivity 5.97
- MAP3K20 (mitogen-activated protein kinase kinase kinase 20): biochemical pActivity 6.16
- MAP3K1 (mitogen-activated protein kinase kinase kinase 1): biochemical pActivity 5.96
- ERN2 (endoplasmic reticulum to nucleus signaling 2): biochemical pActivity 6.01
- EPHA7 (EPH receptor A7): biochemical pActivity 7.11
- MAP2K5 (mitogen-activated protein kinase kinase 5): biochemical pActivity 5.61
- PTK2B (protein tyrosine kinase 2 beta): biochemical pActivity 6.0
- EPHA4 (EPH receptor A4): biochemical pActivity 5.99
- MST1R (macrophage stimulating 1 receptor): biochemical pActivity 7.6
- EPHA5 (EPH receptor A5): biochemical pActivity 6.67
- TESK1 (testis associated actin remodelling kinase 1): biochemical pActivity 6.54
- MAPK14 (mitogen-activated protein kinase 14): biochemical pActivity 5.95
- KDR (kinase insert domain receptor): inhibitor, modulator; biochemical pActivity 7.8; cellular pActivity 7.8
- LIMK1 (LIM domain kinase 1): biochemical pActivity 5.62
- FRK (fyn related Src family tyrosine kinase): biochemical pActivity 4.96
- EPHB4 (EPH receptor B4): biochemical pActivity 6.96
- FLT3 (fms related receptor tyrosine kinase 3): biochemical pActivity 8.4
- LYN (LYN proto-oncogene, Src family tyrosine kinase): biochemical pActivity 5.82
- BCR (BCR activator of RhoGEF and GTPase): biochemical pActivity 6.15
- NTRK1 (neurotrophic receptor tyrosine kinase 1): biochemical pActivity 6.22
- DDR2 (discoidin domain receptor tyrosine kinase 2): biochemical pActivity 7.41
- EPHA2 (EPH receptor A2): biochemical pActivity 7.52
- TAOK2 (TAO kinase 2): biochemical pActivity 5.67
- LCK (LCK proto-oncogene, Src family tyrosine kinase): biochemical pActivity 6.28
- STK24 (serine/threonine kinase 24): biochemical pActivity 6.68
- EPHB6 (EPH receptor B6): biochemical pActivity 6.59
- EPHB3 (EPH receptor B3): biochemical pActivity 5.32
- HCK (HCK proto-oncogene, Src family tyrosine kinase): biochemical pActivity 5.97
- MAP4K5 (mitogen-activated protein kinase kinase kinase kinase 5): biochemical pActivity 5.66
- PDGFRB (platelet derived growth factor receptor beta): biochemical pActivity 6.04
- RIPK2 (receptor interacting serine/threonine kinase 2): biochemical pActivity 7.01
- PTK6 (protein tyrosine kinase 6): biochemical pActivity 7.28
- ABL1 (ABL proto-oncogene 1, non-receptor tyrosine kinase): biochemical pActivity 6.2
- MET (MET proto-oncogene, receptor tyrosine kinase): inhibitor, modulator; biochemical pActivity 7.85; cellular pActivity 7.85; drug target

Compound: GOLVATINIB
